GO term: pantoate-beta-alanine ligase activity
Species: Candida tropicalis MYA-3404
Database: Gene Ontology annotations
Description: Catalysis of the reaction: ATP + (R)-pantoate + beta-alanine = AMP + diphosphate + (R)-pantothenate.
Identifier: GO:0004592
Parent terms: is a acid-amino acid ligase activity
Aspect: molecular function
Evidence codes: IEA electronic annotation

Genes annotated directly (1):
- PAN6 (pantoate--beta-alanine ligase): enables, IEA
